Set: HCC4011
Species: Homo sapiens
Database: Harmonizome dataset Klijn et al., Nat. Biotechnol., 2015 Cell Line Gene Expression Profiles
Description: cell line derived from lung (Klijn et al., Nat. Biotechnol., 2015)
Set type: cell line
Association: gene-cell line associations by differential expression of gene across cell lines
Measurement: gene expression by RNA-seq

High expression (557):
WARS2, NOTCH2, NBPF14, SEC22B, TMEM51, RRP36, SUMF2, CHCHD2, TSR3, SRGAP2B, F2RL1, HLA-G, C1QTNF12, TCF19, EFHD2, MEA1, TMEM51-AS1, CCT6A, MRPL14, MRPS17, SPSB2, FBXO27, NRM, CLDND1, HMGA1,
TRIM39, RBM42, C10orf55, DHX16, TJAP1, HMOX2, HSP90AB1, FIGNL1, CCHCR1, CDC25C, ABCC10, TRIM8, IDS, LOC100506411, TSPAN15, ITPKA, PPP2R5D, LOC728730, NIPSNAP2, PLAU, LIMK1, VARS2, SPOCD1, RPL7L1, SAP30L-AS1,
SEC61G, RAP2B, OCLN, BCL10, ZDHHC7, MAP3K9, SLC60A1, PIGQ, VOPP1, MUC20, CUL7, FLOT1, LSR, SPATS2L, PCNX4, DNAH5, DDR1, KCTD5, SAYSD1, ALKBH6, PSENEN, YIPF3, SYNE4, APEX2, MERTK,
TRIM39-RPP21, SIPA1L1, CAPN2, NPRL3, LANCL2, FLJ23867, PAF1, GLO1, BTBD9, CSF1R, RYR1, CAPNS1, GNL1, LCMT1, HLA-C, TRNAU1AP, MOGS, PPARD, RPL13P5, COXFA4L3, BYSL, DVL1, TMCO4, KIAA0513, ZNF713,
SDC4, LRFN3, MED20, MET, UBE2E3, MRPS18B, NAPSA, MED29, MGARP, LMLN, SRF, MRPL2, PIK3CB, RSPH9, QSOX1, MRPS10, IL4R, MRPS18A, ERO1A, BICRAL, TRERF1, PDIA4, ZFAND3, CDHR2, FUCA1,
SYT12, ARHGEF26, AXIN1, DSTNP2, CD47, USF2, MAPKAPK3, MRPS12, CNPY3, CDC5L, SLC49A3, STK40, ABCF1, SAMD4B, ELF4, ALPK3, GALNT10, POLH, SIL1, THAP8, FHL2, GALNT7, GTF2H4, PGP, PSME4,
MAPKAPK2, ZSCAN31, ACP7, DNAH3, CLIP4, DNAH2, SUPT5H, TNFRSF12A, TMEM147, ABCD4, GTPBP2, PPP1R18, LAMP3, TAF8, P2RX4, TRAPPC12, MEX3D, AAK1, PHGDH, ADCY3, PPP1R11, STPG1, GALNT3, HLA-J, GPR156,
FAM3C, CD68, RCC1, MTLN, GALM, FOXP4, TMEM53, PPM1G, SLC29A1, TBCC, LRRC20, ARHGEF19, XPO5, LOC646626, EPB41L4B, ZNF431, PYCR3, VWA7, ZNF318, TMEM200B, HCFC1R1, JMJD8, PEX6, RALB, STUB1,
WFDC3, DNTTIP1, ASL, C6orf136, EGFR, PAK4, CPOX, CUL9, NOP14-AS1, CRPPA, E2F4, TBCB, LOC100506469, POLR2I, HLA-E, ZFPL1, OCIAD2, B4GALT7, C6orf132, IL20RB, COG7, GSDMB, GFER, MGLL, BAIAP3,
PROM2, TRAF7, RAG1, ARHGAP17, TMEM63B, ZNF205, TMEM87B, ELFN2, SMPD4, DUSP5, MXRA8, KLF11, PLCE1, TNIP2, RNF149, TTC7A, SOX7, TRNP1, HSPB6, APOBEC3B, JADE2, CPTP, MFHAS1, FER1L4, EML4,
MDC1, CHTF8, BAG3, GALE, TTC9, CFAP57, FAT2, TM4SF1, HAUS5, TMC5, PLEKHN1, BCL6B, LIPH, NFKBIZ, WWTR1, FLNC, PSPH, INSIG2, RCAN3, STK39, HLA-B, OGFOD3, PSAP, SHROOM1, TMBIM1,
CDH23, PALS1, IL12RB2, BABAM2, PHKG1, ZDHHC16, F8, RPUSD1, TNC, ACTN4, HIVEP3, ITPR3, TSPAN17, THAP9-AS1, DLK2, RNF181, KCP, CFB, ITGA2, GPN1, SERTAD2, ARAP2, TMEM185B, TGOLN2, ZNF507,
CAMSAP1, B3GNT5, VWA1, FNDC3B, RBKS, MCFD2, LOC100653137, ATG9B, EPHB2, PLEKHG2, TES, EHBP1L1, TMCC3, TSC22D2, CCDC34, MELTF-AS1, SMIM15, CLSTN1, PLXNA1, DGKZ, ATP2C1, PTK7, ADGRF3, GRAMD1A, CAPN12,
PGAP6, STOML1, SRI, TNFRSF18, APOBEC3A, UBE2I, SGMS2, MAD2L1BP, PROB1, TSLIG3C, RNF19B, CHST6, KLHDC3, RUMY2, AGAP1, NOTCH2NLA, HLA-H, SGPP2, MYO7A, BABAM2-AS1, ADAM17, STEAP2, FAM131A, DCBLD2, DRC1,
EIF2AK2, DHX58, CCNG2, RHOC, NCK2, DUSP14, AFAP1L2, NHERF2, ERCC8, OGFRP1, TNFSF12-TNFSF13, FEM1C, CLIC1, DNAJB11, RBM47, CAST, TCEA3, CASP8, ZNFX1, RHBDL2, MPL, TMEM127, RPP21, PLEKHG4, UXS1,
TBXAS1, MIR4263, NPAS2, CTBP1-DT, ANXA11, SRA1, ALG1L1P, PAQR7, PDCD2L, CNIH3, AKR7A2, C1orf122, KRT7, ZNF154, IL15RA, ARHGEF4, LEPR, HPCAL1, HDAC3, LTBP1, GSTO2, KMT2B, CNOT11, MGAT4B, CCNI,
PLCH1, MOB1A, LPCAT1, MYO6, COMMD5, GPN2, TMEM41A, NDUFB10, ZNF213, LHPP, ARHGAP10, ABLIM3, PLTP, MRPL28, ISY1-RAB43, LINC00235, NOTCH4, LSG1, ZFP36, MELTF, SNRNP25, PALB2, ELOVL6, FICD, PHACTR4,
ZDHHC1, SLC44A4, SLC45A4, DTX3L, RNF32-DT, SH2D3A, DMKN, UBE2D1, PRSS8, NMRAL1, RAB43, SDHAF1, SLC29A3, RNF103-CHMP3, TOB2P1, CHMP3, HSP90AB3P, VPS37B, ST14, KCNMB3, PLEKHG6, ING2, ZNF146, FBXO17, MAP4K3,
TAP2, TBL3, PROSER3, GPD2, ZFAND2B, CASP10, MARVELD2, CDV3, LOC100131262, TP53I11, AFAP1-AS1, ENDOD1, NELFE, RARG, TFG, ACOT2, CTNNA1, ROR1, TM4SF19, ETV6, TNFSF13, PIGV, DNAJC5, LDHC, STBD1,
WTIP, ELK3, F3, CDR2, SENP2, GOLM1, NPC1, GPI, FAM47E-STBD1, DNPH1, EARS2, METTL26, MAST4, PERM1, LOC654342, MT1E, SEC61A1, JPT2, PTAFR, WDR55, COQ2, AGFG2, FAM234A, ZBTB11-AS1, AMFR,
MIR4641, SYT15, TSC2, JCAD, MANEAL, CLCN2, GBP2, CATSPER1, TLCD1, LPP-AS2, POLR1C, MZT2B, TNFSF10, ATP13A3, RNF213, OSBPL3, RASA1, RAB42, SMPD5, NME7, TMEM144, ERBIN, CTSZ, B3GNT7, WDR45B,
ARL9, ITGB8, EMP1, GBP3, LY75-CD302, TRIM47, ANKRD13A, PELI3, ERLIN1, LOC100294362, PLEKHM2, ZDHHC18, SAP130, APLP2, KIAA0319L, ACSL5, VANGL1, CACNA1I, FABP6, SMIM14, MGAT5B, CLTRN, ALCAM, CHMP6, SMIM3,
LIN37, ADCY7, TRIM41, KPNA4, CDH3, TM4SF19-DYNLT2B, TCAF2

Low expression (1000):
SUCLA2, SNORD97, TRAPPC2, ZBTB5, CDADC1, RBM10, USPL1, ALG11, VPS54, PIBF1, KBTBD6, ACP4, ABHD13, TBP, YAE1, FAM120B, NIPSNAP3A, LINC00294, LOC642236, CLN5, RPL21, ARHGEF7, INTS6-AS1, DIS3, MTIF3,
ING1, UTP14C, POMP, DDT, MICU2, DDTL, RBM34, STAG3L3, SNORA27, OBI1, ATP7B, SNORD1A, SUPT20H, USP50, COG6, UPF3A, SNHG21, SETDB2, TRMT10B, SNRNP48, IDI2, PCID2, GON7, TPTE2P5, PTAR1,
ATP8B5P, ALG5, SERPINE3, CDC16, LRTM3, MRPS31, AURKAP1, SNAPC3, GPALPP1, RAMAC, TMTC4, ZRSR2, SCARNA15, DCUN1D2, ZNF81, ZNF248, MTRF1, SCARNA2, TGDS, FOCAD, H2AC17, CRBN, DLEU1, MED4, LOC100506544,
METTL3, HMGB1, TRIM35, NAA16, ERMARD, TDRD3, GCSHP3, C3orf62, DNAH17, ARHGAP9, TRIM13, CDK8, PAXBP1-AS1, C15orf40, MIR621, SNORD36B, LOC100128361, VPS36, ZNF322, LINC00641, DNAJC24, MAP3K15, TMEM81, CCDC25, SNORA13,
FBXL3, EIF1AX, KCNRG, SLC25A15, ZBED5, SNORD58B, ZNF780A, CHADL, CUL4A, PSMB1, NIPA2, DCTN6, EXOSC3, INTS6, MIR106B, ARGLU1, SAP18, RBM26, ATP5F1A, HSP90AA4P, LOC645405, CDC37L1, SERINC4, TDP2, GPCPD1,
UBL3, RPS28, SPRYD7, SNORA29, HAUS1, PAN3, MYCBP2, SLC25A51, SNORA68, XPO4, L3MBTL2, NDUFAF5, XPA, SCAI, GPR180, CPAP, PGBD4, IER3IP1, MUC6, CKAP2, SNORD14B, ARK2N, H2AC13, MRPL57, WBP4,
SNORD16, ZSCAN22, BRWD1, THSD1P1, ZBTB21, PITPNA-AS1, CA5BP1, RNFT1, MRPL32, FAM78A, SMIM8, TIMM10B, ELP3, COG3, UFM1, HDHD2, PDCD2, GLIDR, UBE3A, SMIM11, SCAND2P, LINS1, C9orf85, ADPRM, RCL1,
RPAP3, CFAP418, C6orf120, LIG4, ACSBG1, ZNF805, LOC441242, CLTCL1, C3orf49, COLQ, AP4E1, GTF2F2, ANKRD10-IT1, BNIP2, TRPM7, SNORD18C, POLR3F, NGDN, RIOK1, KCNJ14, FAM219B, MIR1279, DNAJC3-DT, DYM, POLR1D,
LOC100132352, EFL1, SNHG10, ZNF37A, TTN-AS1, LEPROTL1, MTND2P28, DOCK4, HAUS6, WDR27, CARMIL3, ATP6V1G1, COPS2, GNRHR2, MTMR6, SNORD102, H2AC15, GNRH1, KPNA5, FXN, RNF6, ITGAE, BIVM-ERCC5, ZNF674-AS1, SNORA14B,
ZNF226, TEFM, MIPEP, VWA8, SENP8, LARP7, MYO1G, MAP2K5, MEGF9, RANBP6, LAMTOR3, GRIK1, SMARCAD1, SOS1-IT1, MT-ATP8, ZBTB6, N4BP2L2, GGACT, SNORD10, SERPINF1, PHF10, MOAP1, TUBGCP3, ARL6IP4, DNAJC28,
LOC389831, TUBGCP5, TZMP1, TPT1, LYRM2, PABIR1, HMG20A, YAF2, LRCH1, MRPL39, IMMP1L, ZNF225, DMAC1, ZBTB34, SESN1, DBT, MZT1, EIF3J-DT, WDFY2, MTO1, ZNF343, TCF12, TFB2M, AKAP11, PAX6,
MT-CO2, FAM156A, MGC16142, EDC3, PROSER1, LOC390806, METTL6, ZNF784, ESCO1, ERCC2, TOMM5, IREB2, MTMR7, MTMR10, ETFRF1, NARS1, KBTBD7, SNX25, SNX1, SNRPB2, FASTKD5, SNORD58C, EFCAB10, VPS50, FECH,
LCTL, RCBTB1, MTERF2, PSMA4, BBS7, CHAMP1, MIAT, NUP58, RPL18A, NIPA1, RBM18, CARD8-AS1, PRKAB1, RPPH1, NUFIP1, PPP3CC, PSTPIP1, SRP9, SUGT1P3, LOC493754, CAGE1, MKKS, RSL24D1, H2BC7, FAM133B,
ZMYM5, ZCCHC7, LENG1, ZNF484, PSPC1, PCCA, RBM4B, POLR1E, ANKRD10, EXOSC8, RWDD2A, EEF1A1, COX10, PIAS2, IFT74, TEX30, CEP43, CPSF4L, LOC645513, SNORD20, SNORD58A, RFC3, BBS4, TMA7, LINC00539,
PLCD4, ZBTB26, CCDC174, INE1, PI4KAP2, DQX1, MRPL34, GP6, DIAPH3, KPNA3, CDKAL1, ASF1A, TMOD1, B3GLCT, LOC100506473, MT-CO1, POLR3D, DTWD1, RAP2A, HDIP1, JAK2, H4C8, ESCO2, CEP83, SUGT1,
LINC00652, CARS2, ZNG1F, METTL4, N4BP2L2-IT2, HERC2P2, DEPDC4, SCRN3, PARG, SNORD35B, ZNF337, NRG4, LOC100652894, C9orf72, CAAP1, EEF1AKMT1, TRMO, MIR7-1, FNDC3A, LINC02210, TARS3, STAG3L4, GCGR, ZNG1A, HIGD1A,
SNORD65, SMARCD1, LINC00852, ZNF815P, GOLGA7, TLN2, LINC01963, PROZ, SYNJ1, MT-ATP6, DIS3L, IPO5, IFT88, SCARNA17, VPS53, LARS2, C1orf56, BCLAF3, SKOR1, MIR4720, CTSK, MT-ND6, HNRNPU, MT-ND5, AMIGO3,
GIN1, FAM8A1, SERGEF, PAN3-AS1, FBXW2, KIN, SNORA7A, INTS9, ZNF562, SERAC1, RPL17, ATXN7L1, TRA2A, GRIN2C, LSM1, ZNF557, ZNF230, ZCCHC10, NAXD, FBXO10, TSC22D1-AS1, LOC100130856, ALDH8A1, RAD51-AS1, EBLN2,
TPP2, DPP8, ZC3H13, ABHD17B, MINDY3, MIR573, TKTL1, KANK3, CSNK2A3, TXNL1, RNGTT, TERF1, EML5, PLAA, UBXN8, NCBP3, ANKRD16, ZNF235, RFXAP, ZNF41, MGAT5, AIMP1, ZFX, CLPX, IL10RB-DT,
EXOC2, ZBED8, EIF4ENIF1, IFI27L1, MEIOC, THAP2, ATP5PF, FUNDC1, LOC729162, PMCH, SKIC8, RPS6, H4C5, TDG, LOC732360, ISCA1, MGC27345, ZNF791, ACSBG2, C8orf44, CFAP61, SNORD98, SYP, SHLD1, RBM26-AS1,
ZBED11, ZNF658, GSKIP, BRD10, MIR1226, MIR630, MIR4737, SNORA24, MRPL23, PARPBP, STXBP5L, SMIM26, H2AC12, LDHAL6A, MIR4750, MN1, SNORA41, LOC100379224, PIH1D2, UBAC2-AS1, JAM3, POLI, DNAJB14, ARV1, ZNF581,
SMAD2, LOC100507557, GLCCI1, SRP14, HNRNPA1L2, HDDC2, ADARB1, ZNF169, ZNF770, LRRC39, HMBOX1, MRPL54, SNORD73A, FBXO46, DNAJB7, TMEM60, MISFA, INPP5B, KLHL42, RARS2, SLC25A20, ZNF700, LOC100507071, ZNF441, BIVM,
ZNF490, TXLNG, ASPHD2, LOC401320, SWSAP1, ATP13A1, AHCTF1, KCTD9, MPHOSPH8, DKFZP586I1420, RPL7, PDHB, GOPC, SHISAL2B, TOMM20, TEX56P, TSSK2, MTRF1L, PTP4A1, RPL17-C18orf32, ESD, KBTBD8, H2BC17, DDX31, ZNF670,
SCARNA9, ZNF224, PRP4K, TBPL1, ZNF749, SNORD35A, ZUP1, KIZ, SARNP, TYW1, ZWILCH, ATP23, MFAP1, ELL3, BLOC1S6, SNAI3-AS1, SNORD1C, USP8, PRDM15, HPX, SNHG20, NRIP2, GHRL, UQCC5, KIAA1586,
ZNF674, ZNF519, NEK3, LIN7B, C22orf39, LOC100289097, ZNF283, FOXP3, KIAA1143, CCT6A2P, GTF2IRD1P1, ARID5B, ERCC5, H3C10, POGLUT2, MON2, SLC26A6, GZF1, PPIA, LOC100131691, B3GAT2, TUBGCP4, SNORD36C, ZNF812P, SNRK,
TYW5, TPMT, NSUN6, SHQ1, COX20, CRYZL1, LNX2, PUM3, ABAT, USP16, FAN1, DDX17, PRPF18, TRIP4, SPCS2, PPP2R5C, SNORD52, MAP1S, LOC653712, LOC339666, ASNSD1, AXDND1, PDHA1, LOC389906, WHAMMP3,
ZNF584, DLEU2, ANKRD26, POGLUT1, TOPORS, LOC100270804, TRMT11, ZFR, CA5B, UCP3, USP45, STX8, MED31, ZMAT5, TIGD1, SLC25A1, ZNF219, RNASEH2B, PDS5B, TTC32, TTC21B, APOM, SLC25A26, SPRTN, TM2D3,
C15orf61, BTBD1, HEXA-AS1, SH3BP5L, MLANA, SNORD51, TPGS1, TRMT10A, MTFMT, GTF3A, BET1, ZNF580, CRYL1, RTCA-AS1, E2F3, NAPA-AS1, LOC100653247, GRHPR, NAPB, ZSCAN21, GAS6-AS1, SNORD59B, USP9X, SNORA20, NQO2,
H2BC13, ZNF271P, RBBP7, WASH7P, ACTR6, PLAC8L1, SEC14L1P1, TAS2R14, H2AC11, ULK4, VPS33B, SELENON, UBE3D, ZNF451, DENND6A, BCKDHB, ZNF286A, TSTD3P, IVNS1ABP, TMED6, SNORA59A, GMNN, SMYD3, KDM4C, MED11,
UBE2V2, LOC100335030, DMAC2, MIP, KAT14, NR4A3, NR4A2, PPP2R1B, ICE2, CFAP44, SNORD94, CCAR2, ZNF684, IL17D, ANKRD46, ZNF589, GTF2A2, MOSPD2, ZNF624, UBOX5-AS1, ERCC1, ANKRD34A, ECI2, ZNF460, LOC644961,
ARPP19, FAM217B, XRN2, NDUFA7, NDUFB1, LRRC28, PTENP1, CDK5RAP2, ZNF280D, WDR7, ZSCAN16-AS1, UBOX5, ZDHHC21, SNORD34, M1AP, DDX3X, MORF4L1, KLHL8, GLMN, HSPH1, TRAF3IP2-AS1, ATP6V1E1, EXOG, GGPS1, PLPP6,
COXFA4, SETX, LOC100506518, GEMIN7, ETFA, SNRPA1, PRPSAP2, FBXO22-AS1, FBXO22, SLC25A30, SNORD38A, NSUN5P1, PLEKHA8, SNORD19B, COMMD6, THUMPD3-AS1, GNPAT, MRPL46, ZDHHC20, LOC100133315, OTUD6B-AS1, RIC8B, ZNF227, RAB2B, SNORA5A, ZNF782,
LOC643072, CAB39L, AKIP1, LRIG1, CEP76, GPM6B, SNORD32A, C1QL3, SBSPON, TTF1, CXXC1, OIP5-AS1, ENY2, ZNF45, DUSP19, POLG2, FTH1P3, CLCN5, OGDH, LOC727896, NUDT15, TMEM50B, CBX2, MKRN2, CIRBP-AS1,
UHRF2, CHRNB2, PIK3C3, ZNF691, TTBK2, AK9, ZNF180, THAP7-AS1, IL16, DUSP22, LOC100507316, BRCA2, LOC729603, FREY1, MIR4271, EIF4E, NEDD8, MIR555, BAG4, INAFM1, GSPT2, RBM48, MARCHF7, SACM1L, AKAP8L,
TTN, ZNF124, LYRM4, MAP1LC3B2, WDR91, INAFM2, MIR4461, KLHL15, HYCC2, NSMCE3, CHMP7, RNASET2, PET100, ELP4, MPC1, ZNF587, MIEF1, THOC1, MRAP, SNORA66, PAPOLA, PRDM10-DT, KCNAB2, ZNF277, PHKA2-AS1,
SKA3, CDC123, PPP5C, PEAK1, KIF28P, NUDCD1, ADM5, WHAMMP1, TTC28-AS1, TMEM161B-DT, COQ3, CRNKL1, POLR2M, LOC100293704, SOAT2, AK3, TOB1, TM9SF2, PET117, ITGB3BP, PMS2P1, NEDD8-MDP1, ADAMTS4, UQCRHL, CMBL,
DENND4C, BDH2, C1orf50, LIX1L, MALT1, GARS1, RINT1, CCDC66, NDFIP2, ACAT1, NDUFAF1, ZNF669, LACC1, NDUFA6-DT, KDM5C, PSPN, SNORA67, CHRNA10, BBS12, INE2, CDCA2, CLHC1, SNORD24, AP5Z1, PTPRCAP,
TRMT6, YJU2, ZNF77, ZNF653, STK24, MCM3AP-AS1, CNTF, SLC31A1, NANP, ZNF432, DPYSL2, LOC283588, RIDA, C11orf58, MEIS3, METTL14, KCTD6, MTERF1, TSC22D1, RMDN1, FNDC8, ADCY10, TLE5, MSL3, DRC2,
FANCB, OXSM, RBM45, ADH5, PGM3, GABPB1-AS1, SFT2D1, TTC33, ZNF184, ERCC6L2, FASTKD4, MIR3916, LOC644656, PGS1, DHRS4L2, DGKH, TATDN3, KLHL9, FIRRM, MIR600HG, MZF1, HES6, HIC2, PKD1L3, DACT3,
C18orf54, FAM227B, CFAP298, FAM185A, LAT, PCOTH, STAG3L2, TRAF6, SNORA75, CABP7, PIK3C2A, SCARNA12, ZBTB37, POLDIP3, TYW1B, LOC145837, PRG4, ZMYM2, MIR600, VAMP2, NKD1, ZNF133, PIGY, SNORD15B
